Organism: Candidozyma auris
Source: Gene Ontology annotations
Aspect: biological process
Evidence codes: IEA electronic annotation

Genes annotated directly (1):
- B9J08_003344: acts upstream of or within, IEA

GO term: regulation of receptor recycling
Any process that modulates the frequency, rate, or extent of receptor recycling.
Identifier: GO:0001919
Parent terms: is a regulation of signaling; is a regulation of macromolecule metabolic process
Regulates: regulates receptor recycling
